Transcription factor: MXI1 (MAX interactor 1, dimerization protein)
Organism: Homo sapiens
Source: TFLink, small- and large-scale evidence (part 1 of 4)

Targets (12883):
ULK2, BCAS4, FBXO9, CNEP1R1, ZNF117, SEC14L5, ZNF740, RAB42, SLC25A39, LMNTD2, CKS1B, MYCN, BICRAL, PGBD5, TAF2, CDC25C, ZNF182, FOXL1, MBTPS1, RILPL1, RCSD1, DGLUCY, FAM24B, CBX1, ITPR3,
AKAP9, SF3A2, GALR2, ARMC5, NOMO1, SUCLG1, NR2C1, UBE2L5, EVL, KMT5C, SEMA5A, TRRAP, SLC25A25, TPMT, SRP19, FZD4, SPG21, ZNF614, ABCF3, PCYT2, BSND, IGLV3-25, SDSL, BTF3, LYRM1,
HS6ST3, SEC62, CFAP74, HEATR6, PPTC7, IDUA, SSR1, ARHGDIG, PRKCE, APLP1, CTNNB1, ATP6V0A1, ID3, PML, TMEM156, ZNF548, POM121C, SESN2, ATP6AP1L, ZBTB46, TRAPPC11, AHI1, SREBF1, HERC1, ATPSCKMT,
RBBP5, C2orf72, SCAF4, HS3ST2, TMEM132D, SPATA33, ADGRB2, GRM5, ZNF571, RANBP1, FADD, GPX1, DYNC2H1, NCOA7, HACD2, SH2D5, RPL36AL, ME3, ZNF513, ILRUN, DRC8, ABCG4, CCN1, RHBDD3, SUGP1,
CCR10, SIKE1, EPC2, GLOD4, ANKRD49, UTP6, KCND3, EFCAB5, DNAL1, TUBGCP5, SH3PXD2A, FAM131A, CYSTM1, ZNF550, SIRAL1, CHMP2B, ATXN7L2, RIPOR3, INTS6L, MTSS1, RNF130, DRC2, SEC22C, TLDC2, FAM90A1,
NYAP1, CPSF6, DARS2, RNASE11, ADGRG6, GOSR1, MATR3, ZNF800, MAP2K1, ATP6V0E2, ERMAP, SIN3B, POLR1G, TTLL1, ULK4, PRPS2, TECR, KDM1B, KCNS2, RSRP1, PIAS1, THBS4, PDPK1, ZNF555, NUDC,
DNAJC3, LYNX1, FANCI, SLC25A26, MMP2, SON, PRKG1, CACNG8, DGUOK, CGREF1, NLN, MIS18A, CHML, NPHP4, TBC1D9, GFUS, GTF2A1, FER, MLXIP, ATP5F1B, RPS3A, TEKT2, CLK1, AP1B1, SPMAP2L,
TRIP13, LUZP2, SARAF, CKB, TMOD2, MED30, SMIM10L2B, SNUPN, NVL, ZNF554, VRTN, VAMP1, ATP6V0B, TMEM33, IMMP1L, ABCF1, JPT2, HTR5A, SETD4, ZFP82, CTSZ, ESYT1, KIF7, STK25, TXNDC16,
ACY3, PAK2, FBXO43, GLCE, XPO4, ACAP1, ZNF678, MZF1, CDK6, RNF217, PHPT1, SZRD1, HSPA1A, RBX1, MSH3, ATP1A1, CHD9, UBQLN2, HTR1E, SLC18A2, KDM6B, ZNF154, UBE2J1, PRKN, SLC25A42,
MAP6D1, NIM1K, PSKH1, APLN, DSE, DPH6, GPR139, NT5C2, DGKQ, MRPL20, HMGXB3, ECSIT, DNAAF8, PDGFB, HDAC4, KRT79, SLC39A1, AGPAT3, RTL8B, SMAD9, DNAI2, ESRRG, ASAP2, ULK1, C1GALT1C1,
DIABLO, NPW, TRIM28, SMARCD2, SBNO1, NDRG3, RNF145, SLC16A6, PEBP1, NRROS, PAK1, FLYWCH1, ACER3, PPARA, C19orf25, GPR101, PIGX, ID2, NUDT11, TRMT112, ZAR1L, PPP1R42, GNL3, CYP2U1, MINDY2,
SEMA3E, CFAP91, GTF2IRD1, PEX16, RPS11, DPY19L3, CCDC82, AP1G2, GPR160, ZNF619, PCBP4, ARID3B, RANBP9, PLD1, DHX36, MRPL42, MARCHF4, CIZ1, ASF1A, DNAJA3, CHD7, FOXN2, PCDH10, MAP3K12, ZNF200,
TDH, BORCS6, HYDIN, APOL1, RFC3, ZNF318, PRICKLE4, SLC31A2, RTF1, SORCS2, GOLGA5, CBX3, NUP155, LSM6, NRBF2, INCENP, SCML1, HRH1, WDR70, TSR3, FAM156A, ARMC1, KCTD11, TMEM52, ZBTB39,
RSF1, PYROXD1, MCM3AP, CASZ1, CEBPB, PLK2, SMIM30, TSC22D4, GALNT7, ETV1, SPTAN1, EEF1AKMT2, MKS1, SIRT7, CASTOR1, TSC1, ZSWIM6, NDUFAF8, FBXO10, C7orf25, PEPD, N4BP3, CCDC8, PDHX, SH3GLB1,
SLC5A5, HSD3B7, ZNF709, USP39, FBXO4, PARG, NRBP1, LNPEP, ENTPD6, NECTIN2, ANKMY2, NLGN4X, SLC18A3, CAB39, ZNF764, TBC1D25, EXO5, HIGD2B, MAP3K1, ABCB9, INTU, SLC25A22, ST7L, KLHL7, SRPRA,
B4GALT6, CD22, CLSTN3, SLC16A1, PSMD7, LZTR1, H2AC25, GRSF1, MBIP, C1QL4, TCF7L2, ANKRD28, TRMT13, FAR2, AQP1, AGPAT5, ZNF280B, NICN1, CNTNAP4, MPV17L2, CCDC163, DLL1, TRPM3, ABCD2, MKRN3,
SLC7A11, USP32, SMIM19, PDZD9, LRP4, EDF1, SDK2, CYBC1, TM9SF3, PCDH9, CEP170B, MTRR, LVRN, ITGB1, YME1L1, CHCHD1, TMSB10, ADAMTS15, PGP, RASD1, HOXD8, KPNA7, ZMYM1, SNAP29, VWA5B2,
HSPB2-C11orf52, IFIT5, TAF11, FAM133B, DAW1, SLC66A3, C2CD4A, TK2, DUSP9, ZNF18, CEP112, DNAJA2, CCDC127, MFHAS1, UBASH3B, AFAP1L1, IFT56, DBR1, CELSR3, AFF1, CTU1, TRIB1, CNOT2, RPUSD3, ZZEF1,
DDX5, SAMM50, TNS4, TOP2B, MRPL2, HDHD5, TMCO6, ACADSB, WDR59, TRIP4, CEP43, PKD1, PTGES, LUZP1, GLUD1, CANX, ZNF792, MIEN1, SH3BGRL, LCORL, DHFR, PROX1, FKBP9, RAB35, FASN,
SLC39A7, CTSB, USP8, ANAPC4, NUCB1, KCNG1, ROMO1, ZNF354A, ZNF891, GXYLT1, CREB3L4, NCDN, SLC6A15, BLOC1S5-TXNDC5, DDX55, SMPD2, RAD9B, ZNF780A, COMTD1, COX15, IL4R, SCN4B, ZC3H15, RPS6KB1, MGAT5B,
ZNF33B, TSPAN4, GMPR2, HNRNPA1, BBX, ADAMTS20, GAPVD1, TSPAN16, ZBTB11, SCGB2B2, RASAL3, SRPRB, TACR1, DNTTIP2, HAPLN3, PAX6, CFAP58, KIAA1614, LIMD1, LURAP1L, CCDC66, MKRN1, SECISBP2, PPM1M, SCCPDH,
ZNF627, ZNF626, COQ10A, TDRD3, TSPOAP1, APH1A, ZNF669, NDUFA12, ENG, ASCC1, TPK1, BOD1, SCN2A, ZNF674, HNF4A, ANO6, TLE1, ERAP2, PLBD2, SH2B2, ANO5, CCDC47, MRPS34, IL10RA, BHLHE41,
FBXL9P, INTS1, BACH1, SRP9, YAE1, CTDSP1, CTSL, FBXO21, MRGPRF, SLC16A5, NSD2, TFCP2L1, DESI2, DMD, RPS6KA4, WASL, TTC32, OSBPL1A, SLC25A4, SLC45A3, TRIM33, MORN3, PPP2R1A, ENOSF1, RRM1,
SCAND3, RTN4, INPP5K, MAD1L1, HPSE, REXO4, TIMM9, APBB1, TPRG1L, SLC8A3, RFPL2, NEK2, TMEM91, ATRIP, FAM163A, TMEM45A, SEC61A2, FOXF2, NR2F2, CCDC97, OPA3, RNGTT, SLIT3, ST3GAL1, ATP5MK,
PLEKHB2, ACE, FGD4, GEMIN2, ABRAXAS2, DYNLT2B, PRKAG2, COX16, POLR3D, RAB2A, SQSTM1, CERS3, RPL23A, RRM2B, HSD11B1L, PITRM1, TMOD3, MRRF, PRDX4, NCAM1, DNAH6, NUBP2, CERT1, CIMIP2C, CDH15,
SNRNP200, RAB11FIP1, EIF3L, DNAJC14, TTPA, LMNB2, SERTAD3, GNG11, ZMYM5, TENT5B, CALR3, MAT2A, NUMB, GNE, ANXA7, TRBV30, DIO2, CD46, REEP3, ZNF3, DENND4C, FECH, TEAD3, TOMM34, FAM9B,
ANKS1B, CHM, PCNX1, SLC30A1, TBC1D13, CSPP1, FAM163B, JTB, MZT2A, DDX47, WDR76, CNTROB, PNMA1, TP53INP2, NOS3, ADSS1, RNF115, METTL8, CCDC106, C1orf232, CSMD3, APLP2, YDJC, TRPM7, ABHD5,
BCL2L12, BRF2, NDUFV3, AP5Z1, ZNF736, RHOT2, PAQR4, KCNK6, RPS20, SCFD1, WDFY2, HES3, DGAT1, CD274, ZNF585A, SUB1, NLGN3, ZNF281, CDK7, FANK1, CYP46A1, BTBD17, COL6A3, SLC3A2, WDHD1,
FBXO41, ARSG, NCOA6, NPPC, PRKCZ, LRSAM1, MRPL35, FGFR1OP2, H2AC20, MFSD11, TMEM165, IFITM10, AGFG2, SH3YL1, ZBED5, ZNRF3, SLC35F2, POM121L2, RXFP4, UBE2F-SCLY, RNF103, SGF29, SLC25A3, TWF1, CCNI,
COG7, DTNB, NIPSNAP3B, ZNF267, KLHL32, SAE1, ZNF761, UPF2, SOAT1, RND2, GPR35, HACE1, CHRAC1, RGS19, SHH, CDX1, TTI2, NCAPH, TRIM14, NMT2, CDS1, PRKCG, TM4SF4, CARD8, B4GALNT1,
ZNF43, CCDC28B, P3H2, KIFC3, AIMP2, FTSJ3, NOTCH3, EPHA5, WASHC5, VAPA, FNBP1L, LIMCH1, RETREG2, NCKAP5L, WDR43, PSME2, MTREX, GLB1L2, FABP3, AP2S1, MTERF2, AKAP13, KNCN, TNFSF9, GTF2B,
DICER1, AFG2A, LCP1, AVL9, PPFIA1, GOLIM4, RAB21, MRPL13, SLC4A8, POLB, RPL19, TCEA1, FH, MAFB, BRCA1, CCPG1, MAPK3, ARPC5, CEP44, SMU1, NEDD8-MDP1, NDUFA2, DNAJC1, PAPOLA, FANCL,
CPNE7, SPSB1, RAB5IF, PLA2G12A, H2BC17, CD68, PARN, CCNL2, BAIAP2, MANEA, CYP26B1, C2orf80, CRACDL, TNFRSF10A, ACY1, NSUN5, ACVR1B, BLM, ADGRL1, ABAT, HIPK1, PFN3, PGPEP1, RAET1G, ZNF576,
POLD3, HIGD1A, GPATCH11, GOLGB1, PTPN18, PPP6R1, ZHX2, SKAP1, CORO2B, IMPA2, SLC39A9, TBL1X, BCL6, FAM229B, TAP1, PAQR9, B3GAT1, EFS, PHACTR4, SH3RF2, FBXO28, WDTC1, KCTD8, LDLRAD3, GPAA1,
CHTOP, CEP128, ALG10, PPME1, COA8, NAA15, CTSF, TFIP11, POFUT3, SFXN3, SAT2, YBX3, NSUN6, CA12, SHISA6, PRDM15, SUCO, SPG7, LSM7, HAUS5, IARS2, NEU1, ATXN7, UIMC1, SRCAP,
S1PR3, RFC5, DRC4, ISOC2, DNAJB9, NUP107, DHX34, RNF175, SGO1, BMPR1A, AHCYL1, C2orf76, CLPTM1, CCDC18, IFI35, ZBTB24, RGS11, CRABP2, DPY19L1, C1QTNF2, THAP9, PYCR3, ING5, ELP1, CHMP4A,
EXT1, PIP5K1C, CROCC, GP6, RBMX2, BTBD1, PPP1R18, TAF5L, PDCD1LG2, SNCB, CRIP2, FEM1A, RBM12B, MDH2, ATXN7L3B, C1orf216, CHAF1A, ERICH1, GLI3, EPB41L2, ARHGEF19, RSRC1, PPP1R3B, ARHGEF7, HS3ST3B1,
ZNF90, SLC25A40, URGCP, SYNGAP1, EDEM3, INPP4B, PATL1, IL5RA, IFRD1, KAT5, SF3B5, PSEN1, CDAN1, RPS6KL1, PANK3, AASDH, UBAP2L, NKIRAS2, SERPINA3, PRRC1, MAP3K8, PAPOLG, KBTBD4, MCRIP1, CHP1,
DPF3, AFAP1, ETNK2, RPL36, ZC3H10, SPEF2, LRIG3, HDGFL3, AKIRIN2, BMP2, TRPC4AP, TM9SF2, CHCHD7, ADAMTS5, PICK1, HSD17B7, APBA1, NKRF, HLTF, XPNPEP1, PPP1R21, ZNF174, PNO1, MUTYH, CFAP61,
HAUS6, CCDC9, ZFHX4, FAXDC2, DNAAF10, HCFC2, ZNF546, CENPM, ZKSCAN2, RSU1, ZNF345, GRIK3, RAD51B, SYCE2, STAC2, TMEM131L, NELL2, SOCS2, ZNF677, CPEB4, CDKN1C, CCDC32, UQCC3, EMC7, LRRC8D,
MT3, PDGFRA, KIN, PCYOX1L, PKIB, NDUFB8, TCF21, PDE4A, FAM219A, CNGA1, SLC35F1, HCN3, FADS3, RCC2, ANGPTL2, HCN1, RNF34, FNBP4, FAM151B, ANKRD31, ATP5PO, RABL6, SPOCD1, TUBA4B, ZFPM1,
RHOBTB1, KIF1B, GPD2, MEX3A, TRIM23, CSF1R, NRXN2, CREM, SPRY2, SRI, PHF23, CTSK, PYCR2, PHYHIPL, CNIH3, SPATA12, CFAP73, MZT2B, PYM1, NRG3, PIPOX, EEF1AKMT4-ECE2, ANKRD24, HSF2BP, METTL18,
SNAPC2, TARBP1, FOS, KAZN, ZNF563, SUGT1, TUBD1, COA3, VAMP5, ERO1B, ZDHHC9, WFS1, RANGAP1, IER2, FUT5, FRMD4B, TP53I13, CEP57, CROCC2, OBSCN-AS1, TAB2, GRIA3, NCBP2, ZSWIM2, MSH2,
SALL1, FYTTD1, CST5, NET1, SRRM4, REPS1, CREB1, CLDN9, PSMB6, CLP1, YWHAE, CLASP2, ILF2, TRAPPC14, DUSP12, FRY, BCL11B, MTX3, TUSC2, GOLGA2, ZNF470, SS18, PHOX2B, SREK1IP1, POMT2,
SLC52A2, TRPV3, PASD1, UBE2K, ZNF829, RHCE, KCNE2, RAB25, NKX3-2, ZWINT, AFMID, BHLHE40, MLLT10, BEX3, ADGRG3, CSPG4, LMAN1, CADM1, KANK2, ACP1, RUNX1, KIF4A, CFAP52, LCN8, PLK3,
NTRK3, GPANK1, MED20, MAST3, PIGBOS1, TRPC4, PIK3R2, ADAM12, TCEANC2, DDIAS, FXR2, ZNF420, RRAGD, RMDN1, WT1, TRABD2A, TMEM60, TBXAS1, NUS1, OGFOD1, SSBP1, FZD5, SLC41A3, POLRMT, ZDHHC24,
RANBP2, MEST, BRCA2, IRX3, CLPX, WDR37, ACTR3, TMCC2, KCNQ4, STAT1, FIGNL1, THAP10, NUDCD3, MCC, ANKH, GFPT2, WDFY3, C1orf56, MKX, ST3GAL4, KLHDC7A, MCEE, C16orf95, UBAC1, MBD5,
REEP6, LYST, OCIAD1, ICAM2, NDUFA7, MTF2, COX19, UFM1, KREMEN2, MOB3C, CSAD, ZNF491, GAMT, MRPS15, NUP188, RASA3, TERF1, MOB4, DLX2, CRB2, PIMREG, ALMS1, CAPS2, ARRB1, HEXIM1,
CALCOCO2, PITPNA, DSTN, PRXL2C, TRA2A, DHX38, TRIM66, CATIP, SYVN1, FSIP1, CDO1, CSGALNACT2, TEX10, TGFA, CEP15, ZNF74, PCYT1A, ABR, PNPLA5, BCAR3, ARL10, POLD2, AIF1, C17orf100, ESYT2,
STRN, GALNT17, ZFX, COPS5, LRRC75B, TMEM38B, DDX52, FBXO5, SLC49A4, HIP1, PCNT, APPL2, MED24, RNF146, ZNF670, VOPP1, MB21D2, RAD54B, MIPOL1, NBAS, PRKAA2, RNF150, CTH, H2BC11, RAB30,
NPC1, PPARGC1B, MPV17L, SCAF11, HNRNPH3, FOXO4, CDK5R1, ENTR1, GDF10, CD248, ST3GAL6, DDX19B, TMEM186, FAM171A2, NUP58, DSEL, GPATCH2L, ARL6, DDR1, BTBD19, SP3, MRPL41, ACTR8, IGF2BP3, KANTR,
ZDHHC16, TMEM18, NKPD1, NTSR2, CYSRT1, FTH1, CRYBG2, POFUT4, GTSE1, KLHDC3, PDLIM5, GAS1, RAPH1, PRKAR1A, LY75, ZMYND12, HNRNPA2B1, PA2G4, USHBP1, B3GALT5, IMMT, PSMD10, PPP4R2, ZNF138, ANLN,
SLC26A2, IFT172, EVA1A, ERFL, TRMT6, NUDT14, MSRB1, INTS5, TPGS1, FTCDNL1, POLR2B, ZNF710, INSM1, VWA8, HMGB2, ATP23, PPP5C, FRMD3, ARPC4-TTLL3, BOD1L1, SCO1, APTX, TRIAP1, SRFBP1, PPP2R5B,
ABCB7, ZNF845, CDC25A, CAMK2G, SNRPA, MAMDC4, INO80B, ARHGAP6, ADCK1, SH3KBP1, ABCC10, AEBP1, PPA1, ZNF410, HNF1A, CD151, BBS9, APOB, PAFAH1B2, PI15, DNM2, ZNF257, C1orf122, RPA3, LRRC55,
TNRC6C, LRRC8E, TUFT1, RELL1, PRKACA, SLC16A10, SCRIB, PIAS3, ARX, ADISSP, GDF5, PGAP4, ZNF782, SMARCD1, CSMD1, ZNF430, CTSC, RYBP, AMBRA1, SUN2, NTNG1, GATA6, PRKAB1, AQP6, RDM1,
POFUT2, OCEL1, NDUFV2, SGSM1, NUP62CL, TIMMDC1, AFTPH, GRIP1, KCNJ5, GADD45B, CDH1, CRHR1, ZC3H11A, RAD1, B4GALT5, WSB2, EEFSEC, UBTD2, CHEK2, NAGA, ING4, EIF1AY, PBXIP1, ISM1, SCRN2,
GPI, APBB2, TDP2, PXDN, MICOS10-NBL1, LPAR2, CGGBP1, BEX4, C2orf68, DDX3X, RDH14, ZFP69, WRAP53, ZNF34, CREBRF, EGLN3, TNFRSF10D, AVPR1A, L2HGDH, SCAMP3, HOXC5, ZNF623, TMEM120B, DNAJC6, SLC20A1,
TLCD3B, MRPS10, HMCN2, ANAPC7, TIMM23B, TIMM13, DNAJC12, SKA2, EXD3, GEMIN4, SMIM12, GARNL3, RFLNA, CWC27, ELOVL7, ZBTB5, ZNF839, CRIPT, TEX261, TET3, SMIM10, RPL13A, CHD3, FCHO1, SLC37A1,
KLF4, NASP, RUSC2, DPH3, NSDHL, CD58, HILPDA, NAGPA, RFC2, ANKRD13B, SAMD9, DHX32, WWC1, FBXL3, SLC39A11, GINS4, FAM220A, FAM111A, CHRM4, TTBK1, TRIM58, NAA60, UBR3, NR0B2, AKNA,
ARHGEF16, ATG14, CD276, ATP6V1B2, SPATA24, RBM14, CDKL1, CDK5RAP1, RNASET2, HEATR5B, CDCA4, NT5C3B, TMEM161A, TIAM2, EIF2B1, NKX1-1, BLOC1S1, RFXAP, ZBTB32, PADI2, ZDHHC4, CIP2A, SLC35D1, SCN4A, ZMYND11,
MIGA1, ZNF362, PAPSS1, PMS2, R3HDM2, NXPH2, PARD3, KLHDC10, QSOX2, PAF1, PLAG1, BMAL1, ZNF600, PHF20, HMGCS1, NRARP, NPRL2, SIRT2, CAMSAP1, BAK1, PTPMT1, CPOX, TRAJ50, WDR25, PRR5-ARHGAP8,
MAPK12, AUP1, RNH1, PSMD6, GUK1, CHUK, TYSND1, IFT27, LSS, MYO18A, TMEM141, LRRFIP1, CHFR, ZNF579, CHMP4C, ZNF230, RMND5B, MEN1, HDGFL2, ITPKA, CLDN12, SOS2, WDR62, GNAO1, SEPSECS,
MDH1B, FBLN1, MEF2B, ITGB3, SLC12A4, KHK, CCDC121, PPP2R5E, INKA1, PAK6, ABHD1, FNTB, MAGT1, FASTKD3, TTK, ZSCAN1, SLC5A2, ZNF93, TBC1D19, CMBL, FTL, KCNB1, TRAPPC9, ORMDL2, MCCC1,
THNSL1, PSMG3, ANKRD12, TECPR1, ZNF766, PCOLCE, HCN2, MLH1, SPATC1L, TRIOBP, CFAP300, CTDP1, CFAP210, TDRD9, CIPC, KDM3A, NBDY, NDUFAF4, ZNF528, DOCK7, FGFR4, ITFG2, SNX25, SLC35B2, CPNE1,
CKAP2, BSCL2, KTI12, ISYNA1, TTL, ALKBH3, C5orf34, TOB2, GPR183, CCS, FDXR, SAMHD1, ZNF791, CDON, ARMC8, ZNF580, TMEM134, NR2F6, SARS1, RANBP10, INO80E, FERMT1, ATAD3B, GLIS1, ZNF625,
POP5, TMUB2, C12orf60, SLC4A7, CDK17, FGFBP3, API5, ANP32B, ACO2, FBXL14, TRIP12, MCUB, PASK, MACF1, SUGP2, FYCO1, NT5DC3, MAP3K2, ZNF37A, WDR31, NOD1, LPP, PITX1, ALDH6A1, POU2F1,
MDH1, ARL2BP, RPL6, ERAP1, NELFE, MRPS14, EIF4A2, MPIG6B, CHTF18, DNAJA1, SLC25A53, LEMD3, EPCAM, ENPP4, GPRASP3, ISCA2, ZFPL1, LMNTD1, KBTBD6, SMAD6, CTNND2, FMNL2, TM4SF1, GPR137, FRG1,
SLC35D2, EXT2, LRRTM3, DHX58, B4GALT3, PIGF, TDRP, CCDC88C, AMDHD2, ACOT7, RPL26, CCDC89, ITPRIPL2, OXA1L, NDUFB9, HSPA4L, CCDC107, TCF12, HSD17B12, IMPDH1, CHST1, HOOK2, PTPN4, MED9, SNAPIN,
NIT2, NDFIP2, FST, GPR20, RPL37, ANTXRL, RPS6KA5, MAP2K2, RAB8B, ARHGAP11A, ACTL8, NFKBIA, PDZD7, ARRDC4, ARID1A, EIF5A2, C1orf94, ASPM, SMC3, ZNF616, SFT2D3, CLK2, NUP210L, RAD50, PVR,
G6PC1, TRAJ32, NELFB, GORASP2, NIBAN1, TMEM161B, DCAF16, LRRC8A, DTYMK, SFN, PACRGL, TNS2, OIP5, TAX1BP1, CHST2, RANBP6, TXNDC11, SLC25A23, SLC25A16, MFSD2A, NEURL2, TNR, FSTL4, NADK2, PDHB,
RNF223, C9orf85, CCDC146, ALKBH2, H2AC21, PFN1, CNIH4, PTCD3, ABT1, LGALS1, ARL5B, KATNAL2, PDZRN4, IPO5, NT5M, MAST2, SORCS3, AIG1, SHLD1, MX2, GOLGA4, CTXND1, RNFT2, ZNF511-PRAP1, YJU2B,
CENPL, SLC38A2, RPL7, GATA3, TINF2, PLEKHH3, ZNF582, COPB1, NECAP1, GMCL1, SSNA1, RBAK-RBAKDN, BOLA3, ITGA3, TRAPPC5, CENPA, LDOC1, LYSMD1, DPP7, SLC7A2, CDYL2, KLHL5, DYDC1, SHC2, PTS,
PMPCB, TMSB4X, WAC, FAM174C, PRR29, RBM19, RETREG1, DNAJC13, HOXB4, BATF2, ASPSCR1, XRCC1, GUCD1, RAG1, NQO2, GRAMD1C, GTF3C5, ITPK1, TIPE1, TRAM2, CERS2, WAPL, TNNI3, CRY2, SH2D6,
AKAP7, KDELR2, SLC46A3, DLX1, HAVCR2, CRIM1, TXNRD3, KIF20B, ZNF629, UNC119B, TOMM5, GPN2, VDAC2, HERPUD1, EPB41L1, FAM221B, GUF1, MRPL9, GTPBP1, TASOR, ZNF461, SMARCD3, ANXA2, ZNF41, PCDHAC1,
LAMP5, DPYSL4, TRIM47, H1-4, COL13A1, PEX5, RNF220, CCT6A, IFIT1, TTC12, NATD1, PNN, RNFT1, DUSP5, USP10, KIF5C, DCLK2, CCDC78, ZFP36, LTK, SCUBE2, RFX5, KMT2E, ABCD4, ULBP2,
H2AX, GALNT1, PRRT4, LTBP4, GLIPR1L2, HIPK3, CCDC88B, IQGAP1, DTD2, RFESD, RBM24, KIF2A, CYB561A3, FRAT1, LRRC71, IL6ST, ZNF274, RASA1, MBD4, NOXA1, TFAP4, STARD6, PSMD2, TCF3, WSCD2,
HES1, S100A14, RPA2, GBA1, FN3KRP, STAMBP, CRTAC1, ISG15, ZCWPW1, HSF2, PAK1IP1, REXO2, ACO1, TRUB1, CENPP, ARMCX2, PRRG1, FJX1, TEAD4, GNL3L, HSPA9, SDK1, MYG1, LHFPL5, DENND2C,
RHBG, NALCN, ZNF266, RELN, SUV39H1, BRAT1, RUNDC3A, COG4, ZNF14, SBF2, FAM53B, PFDN2, UBP1, GCSH, PPP1CA, LRRC37A3, SUSD6, MEGF8, EXOSC7, CCDC51, IGSF9, SLC15A4, ZNF592, HADH, TOLLIP,
MZB1, OLFM3, CLIC3, VPS41, ORMDL1, SH3TC1, KIAA0930, CFAP97, VPS35L, ZNF880, PPP1CB, BNIP1, XTBD1, STX6, ATRX, IFT52, MAN1B1, CTNS, MAOA, BCKDK, UBE2S, DMAC2, TRAPPC3, NFIB, TMC7,
LASP1NB, LURAP1, TAL1, NRSN2, CIAO1, MMRN2, CACYBP, ACVR2A, SUPT3H, DCP2, KDM5C, BCOR, DRC10, LAMB2, CDC42SE1, ASIC1, DCAF10, PCDHA8, ETF1, DNAJB1, PPIA, KCTD7, ERP29, C2CD5, ZNF106,
RFT1, SF3A3, BIRC2, MINDY1, EXOC8, ATF1, LRCH3, LLGL2, ENOX1, AK7, LIG4, HDAC5, MKKS, EGR1, TMEM132A, RABIF, ZNF169, ASCC3, CREG1, UTP14A, SFXN2, HSPB2, PABPC1, SRP14, KLRG1,
KCNH4, ATP13A4, RASSF8, HEATR4, TMEM255B, COX17, ARPC5L, H2AC4, STON2, BCKDHB, MTHFD1, POLA1, TXNL1, DDX39A, SNRNP48, CCL25, ZNF282, CCN3, CEP295, ARMCX1, FUT8, EIF4E3, PDE4C, TAS1R3, BCL2L13,
GDI1, SMG1, MEX3C, TTC1, NFKB1, FMO4, SET, TTC8, SLC16A2, MAFG, DOP1A, KAT6A, SLC9A7, MAK, RAB5B, C9orf72, LNX2, KIAA0586, WIZ, MICB, KIDINS220, LLPH, MSX1, DACT3, DHCR24,
USP25, NAAA, GJA3, CGAS, JAM2, EAF2, PSME1, C21orf91, SIPA1, LMBR1L, IFI30, MXI1, DDX56, GFI1, MAPK8IP1, ZBED4, HINT2, KIAA1549, PIR, RARS1, ANKRD37, RABEP2, ATG3, FAM89A, MCIDAS,
DIP2C, RALGAPA2, RFX7, SEPTIN5, FGF1, NUTM1, ALG6, RASL11A, LAMP1, BTG2, BTBD7, SIGIRR, ATP6V1H, TTF1, EIF3D, RNMT, CT62, NFE2L2, TADA1, N4BP1, RAB39B, ZNF280C, MANEAL, ATP5MF-PTCD1, PPIG,
PCMT1, SLC43A1, PCDH15, SYT11, ZMYND15, ASNSD1, MRPL21, PEX12, PER2, CPEB3, GRPEL1, ATP8B3, ZNF321P, ARK2C, NR3C1, PRKDC, ACTN1, ZMIZ2, ENO3, RBPJ, KDM4C, ZNF624, TRMT61A, NFIX, GIPC2,
RO60, RPTOR, DHDDS, KRT80, LSG1, DERL3, IL17B, CLK4, ZBTB7B, CIART, OTUD6B, TINAGL1, ZNF785, ZKSCAN8, BLOC1S3, EXOC6, TRIP6, KIAA2013, GJA1, GPBP1, TRERF1, EDA2R, ACSS3, RFTN1, LRRC49,
RORC, NIP7, CDHR3, HEXD, HID1, SH3RF3, SETD6, NISCH, IER5L, ZBTB17, GRIA2, CNN1, RPL38, UGGT1, VASH2, C6orf120, COX5A, LAMC1, EXOSC2, TRIM67, SLC7A1, ZNF451, WDR77, CLPP, MAK16,
LONRF2, PRRG4, SDHC, EIF4E1B, S100A10, AGRN, ERICH5, NXPE3, NDUFA5, EEF1E1-BLOC1S5, MIDN, DPP3, PACS2, MEIS1, HFM1, CLXN, RNF181, BUB3, ALPL, RHOD, PTGES2, HOXD3, EFNA3, CCNDBP1, ARHGAP23,
SERPINB9, ZNF783, HDAC11, SKP1, MYL5, UFD1, EEF1AKMT3, ZNF599, NDST3, ZC3H12C, FANCA, GOLGA1, L3MBTL3, ALKBH8, ZNF492, AP1S2, WNT7B, C3orf70, RELL2, GPR3, SLC17A7, GRXCR2, ITCH, APEH, DENND4B,
CLNS1A, KCNH6, HERC5, OSBPL11, PLCG2, PUM3, FBXO33, PI4KB, AGBL2, GEMIN8, HASPIN, SPG11, SVBP, HSPB9, HECW1, FOXO6, CLN5, SRSF4, YIPF4, KLHL26, MRPL57, KCTD20, NRG4, ARHGAP26, P2RY6,
ZNF75D, IREB2, RTN3, ID1, KLHL27, SEC11C, ADGRA3, CD302, KLHL35, DTX3, PINX1, TBX20, ZNF804A, HSD17B8, DZANK1, ETV2, HHATL, TCAIM, CYB5A, WDR91, CTSD, POLM, CLEC16A, TRAIP, MYOF,
TRNAU1AP, HDAC10, USE1, RNASE8, RBM38, OXSM, SLAIN2, CNTNAP1, PLEKHG2, CHRNA2, NFYB, UTP20, SLFN13, MSRA, POLR2M, RAB11B, COL10A1, MORN4, NEIL2, ZSCAN26, SMAD2, NFKBID, PTRHD1, ARGLU1, SMDT1,
LAMTOR2, TES, SEMA4B, SLF1, LRP1B, FNBP1, PTPN23, ITFG1, PRKD3, ARL6IP4, FERRY3, ERLEC1, NUDT17, RPL22L1, HNRNPDL, TWIST2, SPRYD3, ZNF367, KRCC1, CFB, C8orf44, CACNB4, TEX2, WWP1, NADK,
KATNBL1, SNX33, H3-3A, HOXB9, FBXO34, ELAPOR2, KYAT3, CDC14A, CAMK2A, TAGLN2, NR1D1, ZNF133, CRY1, CALM1, SURF6, SRPK1, RAPGEF6, OLFML2B, ANKRD52, ADAM10, ZKSCAN4, SCARB1, PSPN, WDR73, GFPT1,
CCNYL1, RNF14, NAGS, CCNF, MMP14, ZNF597, MTHFD2, TRBV13, CEMP1, INMT-MINDY4, SNRK, UST, UGDH, LRP11, BBIP1, GABRA1, RPP14, CPSF1, MARCHF8, TMED5, BFAR, KATNA1, PSMG4, PEX13, HCCS,
OLFM2, SLC19A2, SLC22A5, ELAPOR1, SV2C, CNOT6L, DROSHA, SLC9B2, ZNF202, TEX30, NAT14, SP100, RALY, NIPAL4, POMT1, YRDC, GCC1, ZNF506, LTBR, DUSP16, AP4M1, SRP54, CHAT, RPLP0, CDCA3,
INTS14, SEC16B, HSPA1B, DNAJB5, ZSWIM8, DOK7, RPGR, TMEM177, LRFN5, GET1, KIAA1586, MYH7, DYNC1LI2, FAT4, ADGRA1, MOSPD3, SHROOM1, FOXP4, TCF7L1, SLC1A3, COPS8, DHX9, NOPCHAP1, ODAD3, WDR89,
TSTD1, USP49, PRR13, DNAAF19, GABBR1, TMEM14B, ZNHIT3, SCYL1, KLHL10, RAB26, ZNF443, MYDGF, SUPT7L, KCNT1, SPPL2B, UBR7, DAPK1, CDC123, CEMIP2, ALG8, TKT, CCNJL, AKR1B1, PWP2, ZNF431,
IMPDH2, STAT2, GGNBP2, C1orf21, GIN1, NR1D2, KIF13A, DYNLRB2, MNX1, ZNF713, PPP1R35, POLE4, STAT6, ZNF416, HES7, BID, OVCA2, KCNC4, RNF144A, EPHA2, UBQLN1, PC, TSKU, LUC7L2, FGFR1,
ZNF121, CIDEA, RRAS2, HCFC1, MBP, ZNF84, ZFR, SCARA3, FAM174B, POLR1F, DRC5, MBD2, LYSET, PRSS51, SKA1, DOCK6, ALKAL2, IDH1, POLR3E, UEVLD, CCDC28A, SLC68A1, P3H4, DLX5, RPS4Y1,
SLC71A2, KCTD3, ACTN3, MCTS1, ZNF788P, DNMT1, RPAP1, HP1BP3, SNPH, LBR, TIMM8A, KCNH5, PPP1R3F, APOL4, AKTIP, TRAF4, IRF2BPL, NKD2, LIN37, PM20D2, RPS23, ZCCHC18, CCDC138, ARIH2OS, NPTN,
PPP2CA, ENDOD1, GLYATL1, UGCG, SEPHS1, C22orf23, CNTFR, INHBE, LZTS3, PIGG, GIGYF1, SLTM, TMEM272, HELLS, HEMK1, YLPM1, ARMH1, OLFM1, CDH13, NR2F1, HMGN4, NARS1, SHC1, DDB1, DMGDH,
TAFA3, MUS81, PPP1R14C, RPAIN, MRPS23, ARSD, ABHD18, TFEB, HMG20A, ATP6V1C1, ZNF396, GJB1, IQANK1, TJAP1, TESK2, ARHGEF39, OTUD4, PTPRZ1, GULP1, NINL, AIF1L, ACAD9, TMED8, EID2B, IWS1,
CCRL2, PTGS2, RCOR1, NDUFAF1, RPP30, PRPSAP2, PRICKLE2, TMT1A, LRRC8B, FGFRL1, FAAP24, SNAI2, SOWAHB, MAGI3, NIBAN2, NELFA, SEMA4G, ANGPTL8, CAPG, PLEKHG4, MRPS18A, KIF1C, ZNF888, YAF2, USF3,
BZW1, SEZ6L, CPLX2, EML6, TMED9, MAPK15, PACC1, MBTD1, DCPH1, PLIN4, CTNNA2, ANKRD7, CFAP184, HEXB, MAP3K20, EGR4, H1-3, BTNL9, NKAP, NUP160, MAT1A, EXOC3L1, ANXA4, PTCH2, C11orf24,
BRD4, RNF26, SDF2L1, RPL27, STOX2, HSPD1, ZNF775, BAG5, RIOX1, LAMA1, PLPP5, ATL3, ARHGAP18, ACYP2, TMEM184A, TMEM158, SCAMP5, TIA1, B4GAT1, KGD4, BCL9L, NAE1, HSPA12A, C1orf53, PNKD,
FBN3, DCP1B, PHKG2, MAFF, KLF2, WNT5B, DDX21, UNC13D, SIRAL2, NEDD4L, FAM149B1, PPP1R15A, KCTD15, KSR2, SGSM2, CCDC30, SSH1, CYB561, RAD54L2, ADAMTSL3, BCAT2, CARD9, ATAT1, MAML3, ARMCX6,
TAOK2, SPATA4, SMC2, H1-1, ZFP37, SIX4, ABRACL, CENPK, SLC1A1, DEDD2, CYP20A1, MKI67, MYOCD, AKAP10, METTL2A, STMN1, NPPB, ZNF628, HYCC1, DNAJC25-GNG10, RNF187, ZNF132, TMEM245, SNRPG, PTPRT,
ZNF609, ARHGAP1, OTUD3, MEAK7, ADD1, LIPG, CIMIP1, SH3BGRL3, MRPL58, BLOC1S6, LIMS1, APOE, NUDT18, NEFM, ZNF300, ARHGEF10, PWWP2B, ARID3A, ATP11A, HLCS, BBS5, ZNF587, DKK1, KCNN4, TMEM229A,
PGAP6, FLVCR1, ELP3, CXorf38, RECQL5, SDHAF1, ZNF101, DHRS1, SNRPE, ADCY3, SERF2, RNF5, NTPCR, LRRTM2, LIMK1, SLC6A2, CHKA, KCTD1, NPY2R, AGTPBP1, CSTF3, TCEAL8, F2, RTKN, CSNK1A1,
PHYH, PUM1, MSN, HYPK, ATP6V0C, OS9, FAM216A, MRPL24, ALG12, RBM12, PSMA2, PATZ1, FGF18, WASHC2A, FAM32A, COCH, KRTAP4-8, ATF2, COPS3, TIMM21, MMP25, SETD3, NDNF, ARL6IP1, GABPB1,
C7orf57, XYLB, CHCHD6, VPS33A, LRRC46, CRLS1, SRRT, PSMA7, PEG3, KIAA0319, ATP6V0A2, ERBB3, CCDC183, ZNF573, PYGO1, GORAB, CCDC180, CYP39A1, FBXL16, ZNF786, TIMM44, ISLR2, PCDH18, GIPR, APPL1,
MRPL47, EXOC1, SUSD1, EWSR1, TIMM23, GPR180, EGFR, TMEM25, CCDC124, MYCL, TMEM234, WDR75, DVL3, KRAS, NOL6, SERPINE1, PPP1R13B, LCK, ZCCHC17, PCBD2, ZNF770, CFL2, AHNAK, TMEM44, ARHGAP11B,
ODAD1, UROS, UQCC2, CCDC144NL, ELAVL1, SPAG16, BPTF, S1PR1, SORBS2, KATNIP, ZNF738, TTC27, UNC93A, NQO1, TSPO2, KLHL23, ACADM, WDR3, YTHDF2, ZDHHC5, MIR1915HG, AZGP1, CANT1, RNF185, SLC25A1,
TRUB2, BEST2, SLC1A2, LRRC28, TMEM151A, PRR19, FKBP5, RNPEP, SMAD1, FIGN, SRF, CWF19L1, PPP4C, C11orf68, ZNF221, TAB1, UACA, CRYBG3, ARPC1A, PACSIN3, DENND4A, RNF122, ZC3HC1, ADCY1, LAP3,
ADAMTS1, ZNF697, NAA20, FBXL7, MPPE1, DLX4, WLS, GALNT13, PAQR5, AKR1A1, FRS3, TPST1, ZNF682, LAMA5, CD82, TEDC2, ANKRD40, GSTO1, P2RX6, KIAA1958, NPRL3, DNAJB14, SETDB1, FAM222A, KCTD6,
REXO5, GID4, EIF3I, MPG, CAMSAP2, GRIN3B, SLC25A37, EFL1, PAXBP1, KCNQ2, RTEL1, CASP3, HAND1, SPATA7, VPS4A, CYTH3, CHKB-CPT1B, ZNF672, TSEN34, TMEM63B, AP1S1, NBL1, TSPAN7, BRWD3, GPR22,
TMEM59, VPS35, TOMM22, CXXC4, FKBP4, GPALPP1, WTAP, ZNF248, KMT2A, HOOK3, IZUMO4, MPI, ECH1, ELK4, ZNF497, ZSCAN30, HBS1L, MRPS16, CCDC39, FAM120AOS, REM2, CGRRF1, ATF6B, DLST, ALG3,
OAZ3, TTF2, FRMD5, ATP5MG, CPTP, CHST8, IGDCC4, GLI2, MRPL43, PNPT1, CDKN2D, LRPAP1, PCSK4, TEC, PTPRG, RNF8, SPOPL, AK8, ZER1, RGS9BP, ZNF605, MAP3K3, AARS1, CDNF, RUSF1,
TNFRSF10B, TGM2, NOP10, SPAG5, DHX57, LKAAEAR1, ELP2, AGO2, STK11IP, MSL1, CHURC1-FNTB, MAPK10, RAB23, ZDHHC7, GALNT6, EBF2, ZNF8, GTF2F1, XPA, ABCC2, NHLRC1, ATP6V1G2, LRRC25, UNK, ST20,
TSLIG3B, ANKRD6, MFAP3, BIRC7, SPRYD4, EXOSC6, SSH3, PABPN1, DAG1, ATF4, SEC31B, GTF2H5, ZBTB9, GPR143, NEMP1, SOCS5, CHST13, CDC37, EHHADH, RHBDL1, AMPD3, SYCP2, TSLIG2, VTI1B, CCDC90B,
APOL2, DDX39B, PAIP2, RAD52, DUSP19, SAV1, PPP1R8, EDN1, HMGA1, AACS, PATJ, PGD, VPS4B, CDK5, HESX1, PLEKHM1, PLCB4, CKAP4, DSTYK, RGCC, TCFL5, TPH2, DMTF1, DDX10, DCBLD2,
FAM53C, PAK5, PSMD8, SPNS2, SELENOI, MOCOS, LAMA3, TM2D2, TCHP, FOXO1, KCTD12, MCM8, DBNL, TIPIN, ANKRD18B, IPO11, KCTD21, SRSF10, AP3D1, VAPB, KRABD3, SHISA2, PSTPIP2, TMEM140, ADARB2,
RAD54L, ZNF385B, KBTBD8, SNRPB, CENPQ, MECOM, SVEP1, NOL10, KIAA1671, EXOSC8, KDM5D, NTHL1, FAM228B, HNRNPK, CREBBP, GPR157, NR4A1, RAB2B, FNDC1, CKM, MAP7D2, CATSPERG, AURKA, C4orf33, FAM234A,
PPM1L, SMURF2, ATXN2L, RBM23, SENP5, KHDRBS2, CHAD, SH3PXD2B, ZNF878, CCDC12, TATDN1, ZNF625-ZNF20, SAFB, ANGPT1, METAP1, ARHGEF12, PGGT1B, DHX16, CDIPT, VAMP2, SACK1F, NUP62, EME1, ZNF747, ENO2,
HOXA10, NDUFS3, TMX2, GPN3, VSTM2B, DYNC2I2, PIGZ, BSDC1, FBXO32, PRKX, LRRC1, BTBD3, TRIO, INO80B-WBP1, EVA1B, ERC2, FKRP, HNRNPF, FXYD1, DYNC1I1, LRRC34, LRRC4, ABCG8, TMEM184C, CA5A,
ROGDI, IRS2, C3orf38, PPP1R12A, SEMA3D, RRP36, PRKG2, USP31, SERPINE2, ELOVL5, TMEM41B, POP4, CFAP95, GATM, FXYD5, BNIP3L, ZNF667, SNX8, ATP5IF1, ICMT, SNX16, HRH3, LHFPL4, CDC5L, RPS24,
MASP2, DBH, RAB8A, OSER1, F5, ATP1B1, ADCY7, ZNF510, ACBD7, MSANTD2, MFAP5, AP5S1, MRGBP, ENTREP3, RTL6, TNC, EIF4ENIF1, TUBGCP6, NALF1, SYT14, BRINP3, WDR45B, UQCRC2, CTNNA1, TFRC
